Organism: Danio rerio
Source: FishEnrichr library GO Biological Process GeneRIF
Set type: genes linked to the term through PubMed papers that mention both

Genes (10):
cxcl8b.1, cxcr2, dre-mir-722, gnb1a, nr4a2b, nr4a3, per1b, per2, rac2, trim9

Gene set: leukocyte migration (GO:0050900)
